Gene set: S-adenosylmethionine-dependent methyltransferase activity (GO:0008757)
Species: Danio rerio
Database: FishEnrichr library GO Molecular Function 2018
Set type: genes annotated to a Gene Ontology molecular function

Genes (37):
asmt, asmt2, carm1, carnmt1, comta, comtb, comtd1a, cskmt, dcph1, dnmt1, fbl, gamt, hemk2, hnmt, lcmt1, LOC100536777, mepcea, mettl2a, mettl4, pcmt1, pcmtd1, pcmtd2a, pcmtl, pemt, prmt1,
prmt2, prmt3, prmt5, prmt6, prmt7, prmt8b, si:dkey-85a20, thumpd2, thumpd3, tomt, tpmt.1, trmo
